GO term: potassium:proton antiporter activity
Species: Rattus norvegicus
Database: Gene Ontology annotations
Description: Enables the transfer of a solute or solutes from one side of a membrane to the other according to the reaction: K+(in) + H+(out) = K+(out) + H+(in).
Identifier: GO:0015386
Synonyms: potassium:hydrogen antiporter activity
Parent terms: is a solute:potassium antiporter activity; is a metal cation:proton antiporter activity
Aspect: molecular function
Evidence codes: IBA biological aspect of ancestor; IDA direct assay; IEA electronic annotation; ISO sequence orthology; ISS sequence or structural similarity

Genes annotated directly (9):
- Ghitm (growth hormone inducible transmembrane protein): enables, ISO
- Letm1 (leucine zipper and EF-hand containing transmembrane protein 1): enables, ISS; ISO
- Slc17a6 (solute carrier family 17 member 6): enables, IDA PMID:25433636; ISO
- Slc17a7 (solute carrier family 17 member 7): enables, IDA PMID:25433636
- Slc9a6 (solute carrier family 9 member A6): enables, ISS; IBA; ISO
- Slc9a7 (solute carrier family 9 member A7): enables, ISO
- Slc9a8 (solute carrier family 9 member A8): enables, IBA; ISO
- Slc9a9 (solute carrier family 9 member A9): enables, ISS; IBA; IEA; ISO
- Slc9d1 (solute carrier family 9 member D1): enables, IEA

Genes annotated directly: enables, IBA (7):
Slc9a1, Slc9a2, Slc9a3, Slc9a4, Slc9a5, Slc9c1, Slc9c2
